Organism: Mus musculus
Source: Alliance of Genome Resources disease annotations
Evidence codes: IEA electronic annotation

Associated genes (1):
- Cyp7b1 (cytochrome P450, family 7, subfamily b, polypeptide 1): implicated via orthology, IEA based on CYP7B1 (Hsa)

Disease: hereditary spastic paraplegia 5A
A hereditary spastic paraplegia that is characterized by progressive muscle weakness and paraplegia and has material basis in mutation in the CYP7B1 gene on chromosome 8q12.
Identifier: DOID:0110810
Synonyms: autosomal recessive spastic paraplegia 5A; autosomal recessive spastic paraplegia type 5A; SPG5A
Parent terms: is a autosomal recessive disease; is a hereditary spastic paraplegia
